GPAM
Homo sapiens, miEAA, NPInter mature

microRNAs (16):
hsa-miR-1207-3p, hsa-miR-128-3p, hsa-miR-1297, hsa-miR-1912-3p, hsa-miR-216a-3p, hsa-miR-221-3p, hsa-miR-222-3p, hsa-miR-26b-3p, hsa-miR-27a-3p, hsa-miR-27b-3p, hsa-miR-3180-3p, hsa-miR-3681-3p, hsa-miR-382-3p, hsa-miR-455-3p, hsa-miR-589-3p, hsa-miR-603
